spermatogenic failure 16
Homo sapiens, Rat Genome Database disease ontology annotations

A male infertility due to acephalic spermatozoa that is characterized by autosomal recessive inheritance of acephalic spermatozoa that has material basis in mutation in the SUN5 gene on chromosome 20q11.

Identifier: DOID:0070184
Synonyms: SPGF16
Parent terms: is a autosomal recessive disease; is a male infertility due to acephalic spermatozoa
Evidence codes: IAGP association of genotype and phenotype

Genes annotated directly (1):
- SUN5 (Sad1 and UNC84 domain containing 5): IAGP from ClinVar; IAGP from OMIM; IAGP from ClinVar PMID:25741868
